Organism: Mus musculus
Source: miEAA, miRPathDB GO Biological process mature

microRNAs (9):
mmu-miR-135a-5p, mmu-miR-135b-5p, mmu-miR-23a-3p, mmu-miR-23b-3p, mmu-miR-449b, mmu-miR-449c-5p, mmu-miR-511-5p, mmu-miR-532-5p, mmu-miR-582-5p

microRNA set: positive regulation of epidermis development
